Hyperinsulinism
Homo sapiens, Enrichr library GeDiPNet 2023

Set type: genes associated with a disease
Resource: http://gedipnet.bicnirrh.res.in/

Genes (148):
- ABCA4 (ATP binding cassette subfamily A member 4)
- ABCC8 (ATP binding cassette subfamily C member 8)
- AGBL5 (AGBL carboxypeptidase 5)
- AGPAT2 (1-acylglycerol-3-phosphate O-acyltransferase 2)
- AHI1 (Abelson helper integration site 1)
- AHR (aryl hydrocarbon receptor)
- ALMS1 (ALMS1 centrosome and basal body associated protein)
- ARHGEF18 (Rho/Rac guanine nucleotide exchange factor 18)
- ARL2BP (ARF like GTPase 2 binding protein)
- ARL3 (ARF like GTPase 3)
- ARL6 (ARF like GTPase 6)
- ASXL2 (ASXL transcriptional regulator 2)
- BBS2 (Bardet-Biedl syndrome 2)
- BEST1 (bestrophin 1)
- BSCL2 (BSCL2 lipid droplet biogenesis associated, seipin)
- CA4 (carbonic anhydrase 4)
- CAV1 (caveolin 1)
- CAVIN1 (caveolae associated protein 1)
- CCL2 (C-C motif chemokine ligand 2)
- CD163 (CD163 molecule)
- CD40 (CD40 molecule)
- CD68 (CD68 molecule)
- CDHR1 (cadherin related family member 1)
- CERKL (CERK like autophagy regulator)
- CFAP418 (cilia and flagella associated protein 418)
- CLRN1 (clarin 1)
- CNGA1 (cyclic nucleotide gated channel subunit alpha 1)
- CNGB1 (cyclic nucleotide gated channel subunit beta 1)
- COL3A1 (collagen type III alpha 1 chain)
- CRB1 (crumbs cell polarity complex component 1)
- CRX (cone-rod homeobox)
- DBH (dopamine beta-hydroxylase)
- DCAF17 (DDB1 and CUL4 associated factor 17)
- DHDDS (dehydrodolichyl diphosphate synthase subunit)
- DHX38 (DEAH-box helicase 38)
- DIS3L2 (DIS3 like 3'-5' exoribonuclease 2)
- ESR1 (estrogen receptor 1)
- EYS (EGF-like photoreceptor maintenance factor)
- FAM161A (FAM161 centrosomal protein A)
- FANCA (FA complementation group A)
- FANCC (FA complementation group C)
- FBN1 (fibrillin 1)
- FCGR3B (Fc gamma receptor IIIb)
- FOS (Fos proto-oncogene, AP-1 transcription factor subunit)
- FOXA2 (forkhead box A2)
- FSCN2 (fascin actin-bundling protein 2, retinal)
- GCG (glucagon)
- GCK (glucokinase)
- GLUD1 (glutamate dehydrogenase 1)
- GPX1 (glutathione peroxidase 1)
- GUCA1B (guanylate cyclase activator 1B)
- HADH (hydroxyacyl-CoA dehydrogenase)
- HERC2 (HECT and RLD domain containing E3 ubiquitin protein ligase 2)
- HGSNAT (heparan-alpha-glucosaminide N-acetyltransferase)
- HMOX1 (heme oxygenase 1)
- HNF1A (HNF1 homeobox A)
- HNF4A (hepatocyte nuclear factor 4 alpha)
- IDH3A (isocitrate dehydrogenase (NAD(+)) 3 catalytic subunit alpha)
- IDH3B (isocitrate dehydrogenase (NAD(+)) 3 non-catalytic subunit beta)
- IFT140 (intraflagellar transport 140)
- IFT172 (intraflagellar transport 172)
- IFT88 (intraflagellar transport 88)
- IMPDH1 (inosine monophosphate dehydrogenase 1)
- IMPG2 (interphotoreceptor matrix proteoglycan 2)
- INS (insulin)
- INSR (insulin receptor)
- IRS1 (insulin receptor substrate 1)
- ITGAM (integrin subunit alpha M)
- KCNJ11 (potassium inwardly rectifying channel subfamily J member 11)
- KIAA1549 (KIAA1549)
- KIZ (kizuna centrosomal protein)
- KLHL7 (kelch like family member 7)
- LEP (leptin)
- LEPR (leptin receptor)
- LMNA (lamin A/C)
- LRAT (lecithin retinol acyltransferase)
- MAGEL2 (MAGE family member L2)
- MAK (male germ cell associated kinase)
- MC4R (melanocortin 4 receptor)
- MERTK (MER proto-oncogene, tyrosine kinase)
- MKRN3 (makorin ring finger protein 3)
- MKRN3-AS1 (MKRN3 antisense RNA 1)
- MRC1 (mannose receptor C-type 1)
- NDN (necdin, MAGE family member)
- NEIL1 (nei like DNA glycosylase 1)
- NEK2 (NIMA related kinase 2)
- NOS3 (nitric oxide synthase 3)
- NPAP1 (nuclear pore associated protein 1)
- NR2E3 (nuclear receptor subfamily 2 group E member 3)
- NRL (neural retina leucine zipper)
- OFD1 (OFD1 centriole and centriolar satellite protein)
- PCARE (photoreceptor cilium actin regulator)
- PCSK1 (proprotein convertase subtilisin/kexin type 1)
- PDE6A (phosphodiesterase 6A)
- PDE6B (phosphodiesterase 6B)
- PDE6G (phosphodiesterase 6G)
- PLIN1 (perilipin 1)
- PMM2 (phosphomannomutase 2)
- PMS2 (PMS1 homolog 2, mismatch repair system component)
- POMC (proopiomelanocortin)
- POMGNT1 (protein O-linked mannose N-acetylglucosaminyltransferase 1 (beta 1,2-))
- PPARG (peroxisome proliferator activated receptor gamma)
- PRCD (photoreceptor disc component)
- PROM1 (prominin 1)
- PRPF3 (pre-mRNA processing factor 3)
- PRPF31 (pre-mRNA processing factor 31)
- PRPF4 (pre-mRNA splicing tri-snRNP complex factor PRPF4)
- PRPF6 (pre-mRNA processing factor 6)
- PRPF8 (pre-mRNA processing factor 8)
- PRPH2 (peripherin 2)
- PTPN1 (protein tyrosine phosphatase non-receptor type 1)
- PWAR1 (Prader Willi/Angelman region RNA 1)
- PWRN1 (Prader-Willi region non-protein coding RNA 1)
- RBP3 (retinol binding protein 3)
- RDH12 (retinol dehydrogenase 12)
- REEP6 (receptor accessory protein 6)
- RGR (retinal G protein coupled receptor)
- RHO (rhodopsin)
- RLBP1 (retinaldehyde binding protein 1)
- ROM1 (retinal outer segment membrane protein 1)
- RP1 (RP1 axonemal microtubule associated)
- RP2 (RP2 activator of ARL3 GTPase)
- RP9 (RP9 pre-mRNA splicing factor)
- RPE65 (retinoid isomerohydrolase RPE65)
- RPGR (retinitis pigmentosa GTPase regulator)
- SAG (S-antigen visual arrestin)
- SCAPER (S-phase cyclin A associated protein in the ER)
- SEMA4A (semaphorin 4A)
- SH2B1 (SH2B adaptor protein 1)
- SIM1 (SIM bHLH transcription factor 1)
- SLC7A14 (solute carrier family 7 member 14)
- SNHG14 (small nucleolar RNA host gene 14)
- SNORD115-1 (small nucleolar RNA, C/D box 115-1)
- SNORD116-1 (small nucleolar RNA, C/D box 116-1)
- SNRNP200 (small nuclear ribonucleoprotein U5 subunit 200)
- SNRPN (small nuclear ribonucleoprotein polypeptide N)
- SPATA7 (spermatogenesis associated 7)
- TNF (tumor necrosis factor)
- TOPORS (TOP1 binding arginine/serine rich protein, E3 ubiquitin ligase)
- TSC22D3 (TSC22 domain family member 3)
- TTC8 (tetratricopeptide repeat domain 8)
- TUB (TUB bipartite transcription factor)
- TULP1 (TUB like protein 1)
- UCP2 (uncoupling protein 2)
- USH2A (usherin)
- ZMPSTE24 (zinc metallopeptidase STE24)
- ZNF408 (zinc finger protein 408)
- ZNF513 (zinc finger protein 513)
